# negative regulation of vascular permeability

Organism: Canis lupus familiaris
Source: Gene Ontology annotations
Aspect: biological process
Evidence codes: IEA electronic annotation

Any process that reduces the extent to which blood vessels can be pervaded by fluid.

Genes annotated directly: involved in, IEA (7):
- CLDN5 (claudin 5)
- PTPRJ (protein tyrosine phosphatase receptor type J)
- PDE3A (phosphodiesterase 3A)
- PDE2A (phosphodiesterase 2A)
- FERMT2 (FERM domain containing kindlin 2)
- ANGPT1 (angiopoietin 1)
- DDAH1 (dimethylarginine dimethylaminohydrolase 1)

Further genes annotated to more specific terms (1):
- SH3GL2 (SH3 domain containing GRB2 like 2, endophilin A1)

Identifier: GO:0043116
Synonyms: down regulation of vascular permeability; down-regulation of vascular permeability; downregulation of vascular permeability
Parent terms: is a regulation of vascular permeability
Child terms with annotated genes: negative regulation of blood-brain barrier permeability (1)
